nalfurafine
Homo sapiens, DrugCentral

Targets (7):
- MAPK1 (mitogen-activated protein kinase 1): pEC50 9.26; kinase
- OPRD1 (opioid receptor delta 1): pEC50 7.13; gpcr
- MAPK3 (mitogen-activated protein kinase 3): pEC50 9.26; kinase
- OPRM1 (opioid receptor mu 1): pEC50 9.14; gpcr
- OPRK1 (opioid receptor kappa 1): agonist; mechanism of action; pKi 9.64; gpcr
- HCRTR1 (hypocretin receptor 1): pKi 6.6; gpcr
- OPRL1 (opioid related nociceptin receptor 1): pKi 6.833; gpcr
